# OVK18

Organism: Homo sapiens
Source: Enrichr library DepMap CRISPR GeneDependency CellLines 2023
Set type: genes whose CRISPR knockout reduces the fitness of a cancer cell line
Resource: https://depmap.org/

Genes (517):
AARS2, ABHD11, ACAD9, ACR, ACTR5, ADSS2, AHCYL1, AIFM1, ALDOC, ANKRD49, ANTXRL, ARF6, ARID4B, ARMC5, ATMIN, ATP1B3, ATP5MC2, ATP5ME, ATP5MG, ATP5PF, ATP5PO, AURKAIP1, BARD1, BCS1L, BLM,
BOD1L1, BOLA3, BRAT1, BRCA2, BTAF1, C1QBP, C9orf78, CA5A, CAD, CAMLG, CARS2, CCDC137, CCDC51, CCNE1, CD2BP2, CDC42SE1, CENPO, CENPP, CEP135, CEP152, CHCHD3, CHTF18, CHTF8, CIP2A, CIRSR,
CIT, CLK2, CNOT2, COA3, COA4, COA5, COA6, COA7, COASY, COG4, COG6, COG7, COQ2, COQ3, COQ5, COQ7, COX10, COX11, COX14, COX15, COX18, COX19, COX4I1, COX5B, COX6B1,
COX6C, COXFA4, CPAMD8, CPOX, CTAGE9, CTC1, CWC25, CXXC1, CYC1, DARS2, DCTN1, DDX1, DDX28, DHX30, DLD, DLST, DMAC1, DMRTA2, DNAJB6, DNLZ, DNTTIP1, DPH1, DPY30, DROSHA, DSCC1,
EARS2, ECSIT, EED, EEF1A1, EEFSEC, EIF2AK4, ENSA, EP300, ERAL1, EXOC7, EXTL3, FAAP100, FAAP24, FAF2, FANCA, FANCC, FANCF, FANCI, FANCM, FARS2, FASTKD5, FBLIM1, FCGR1A, FDX1, FOXK1,
FOXRED1, FPGS, GADD45GIP1, GATB, GATC, GCN1, GCSH, GET1, GET4, GFM1, GFM2, GGT1, GLMN, GLRX5, GOLGA6L6, GOT2, GPAT2, GRAP, GRSF1, GTPBP10, GTPBP8, H2AC7, H3-3B, HAPLN2, HAPSTR1,
HARS2, HCN2, HDAC1, HEMK2, HIGD2A, HNRNPA1, HNRNPA1L2, HSD17B10, HSD17B12, HSPA14, HSPB7, HTT, IBA57, IDH1, IGLON5, IL9R, IMMT, IMPDH2, INPP4A, INTS14, INTS15, INTS4, IPO4, IPO5, IPPK,
ISCA1, ITGAV, ITPK1, KCNK5, KDM8, KEAP1, KGD4, KIDINS220, KIF14, KIFBP, KMT2D, KNTC1, KRAS, KRT33A, KRT8, KRTAP10-9, KRTAP5-1, KRTAP5-3, LARS2, LCE1F, LCE2C, LDLR, LEMD2, LENG8, LIAS,
LIG1, LIG3, LIPT1, LRRC37A2, LRRC37A3, LRRC37B, LSM12, MALSU1, MAN1A2, MCAT, MCMBP, MDC1, MDH2, MDM2, MDM4, MECR, MED10, METTL17, MGAT1, MICOS10, MIMS1, MIPEP, MKRN1, MRE11, MRM2,
MRM3, MRPL11, MRPL12, MRPL13, MRPL14, MRPL15, MRPL16, MRPL17, MRPL18, MRPL19, MRPL2, MRPL20, MRPL22, MRPL23, MRPL24, MRPL28, MRPL3, MRPL40, MRPL44, MRPL46, MRPL47, MRPL48, MRPL50, MRPL51, MRPL54,
MRPL58, MRPL9, MRPS15, MRPS17, MRPS18B, MRPS18C, MRPS2, MRPS25, MRPS26, MRPS27, MRPS28, MRPS30, MRPS31, MRPS33, MRPS35, MRPS6, MRPS7, MRPS9, MSL1, MTERF3, MTERF4, MTFMT, MTG1, MTIF2, MTIF3,
MTRF1L, MTRFR, MZF1, MZT2A, NAA35, NABP2, NACA2, NAF1, NAMPT, NARS2, NASP, NDUFA1, NDUFA10, NDUFA13, NDUFA2, NDUFA3, NDUFA5, NDUFA6, NDUFA8, NDUFA9, NDUFAF3, NDUFAF4, NDUFAF5, NDUFAF6, NDUFAF7,
NDUFB1, NDUFB11, NDUFB2, NDUFB4, NDUFB5, NDUFB6, NDUFB8, NDUFC1, NDUFS1, NDUFS2, NDUFS3, NDUFS7, NDUFV1, NDUFV2, NFU1, NGRN, NKAPD1, NOA1, NPM1, NSMCE2, NSUN4, NUBPL, NUTM2A, OGA, OR4C46,
OR51I2, OR6C6, OR7G2, ORC2, ORC3, OXSM, PALB2, PAQR6, PARS2, PC, PDCD6, PDE12, PDS5A, PDSS1, PDSS2, PDZK1, PET117, PGM3, PHF12, PHF23, PIAS4, PIN4, PM20D1, PNKP, POLG,
POLG2, POLR1G, POT1, POTEH, PPM1D, PRAMEF18, PRDM10, PRKRIP1, PRORP, PRPF39, PSTK, PTAR1, PTBP1, PTCD1, PTTG1, PYURF, QRSL1, RAB35, RAB7A, RANBP3, RARS2, RBM10, RBM12, RBM18, RBSN,
RCC1L, REV3L, REXO2, RFK, RHBDF1, RING1, RMI2, RMND1, RNF146, RNF168, RNF40, RPL13A, RPL15, RPL21, RPL22L1, RPL23A, RPL35A, RPL36A, RPL6, RPL7L1, RPS10, RPS2, RPSA, RPUSD3, RPUSD4,
RRAD, RRN3, RTN4IP1, RTRAF, RTTN, SAP130, SCNM1, SCO1, SCO2, SDHA, SDHAF1, SDHAF2, SDHB, SENP2, SEPHS2, SETD1B, SETDB1, SFR1, SINHCAF, SLC25A1, SLC25A19, SLC25A26, SLC25A28, SLC25A38, SLC25A5,
SLC25A51, SLC30A9, SLC31A1, SLC35A2, SLC38A2, SMAD6, SMIM3, SMS, SNRNP48, SNRPA, SNRPD3, SP3, SPATA31A7, SPRR1B, SRD5A3, SRRM2, SSBP1, SSBP3, STEEP1, SUMO2, SUZ12, TADA3, TAF13, TAF1D, TAF4,
TAF5L, TAF6L, TDP2, TEDC1, TEDC2, TEFM, TEN1, TFB1M, THRAP3, TIMM17A, TIMM50, TIMMDC1, TIPRL, TLE3, TMEM165, TMEM242, TMSB10, TMX2, TOMM70, TPK1, TRERF1, TRIT1, TRMT10C, TRMT6, TRMT61A,
TRNAU1AP, TROAP, TRUB2, TSC2, TSFM, TSLIG3B, TUBD1, TUBE1, TUFM, TWNK, TXNRD1, UBAP2L, UBC, UBIAD1, UNC50, UQCC1, UQCC2, UQCC3, UQCR10, UQCR11, UQCRB, UQCRQ, VPS16, VPS45, WARS2,
WASHC2C, WDR36, WDR48, WDR70, WDR73, WRN, XPR1, XRCC2, XYLT2, YWHAZ, ZFR, ZNF217, ZNF622, ZNF658, ZNF687, ZNHIT1, ZWILCH
